Organism: Homo sapiens
Source: Enrichr library ENCODE Histone Modifications 2015
Set type: genes marked by a histone modification in a cell type, from ChIP-seq
Resource: http://genome.ucsc.edu/ENCODE/downloads.html

Genes (2000):
A4GALT, ABCA13, ABCA7, ABCC13, ABCC4, ABRAXAS1, ACAD10, ACADS, ACSL5, ACTL10, ACTR1B, ACTR3B, ACVR1C, ACVR2A, ADA, ADAMTS1, ADAMTS10, ADAMTS13, ADAMTS9, ADCY10, ADGRG7, ADH5, ADHFE1, ADIPOR1, ADM5,
ADO, ADPGK, AFTPH, AGBL5, AGPAT4, AGPAT4-IT1, AGT, AGTR1, AHCTF1, AHI1, AHI1-DT, AHRR, AKAP19, AKR1B10, AKT1S1, AKT3, ALDH3A2, ALG1, ALG1L2, ALG5, AMACR, AMBRA1, AMFR, AMIGO3, AMPD1,
ANG, ANGPTL3, ANK2, ANKRD29, ANKRD30BL, ANKRD6, ANKS1B, ANO6, ANXA13, ANXA2R, ANXA7, AOC1, AOC2, AP1AR, AP2M1, AP3B1, AP4B1, APBB3, API5, APOA5, APPL1, AQP11, AR, ARHGAP10, ARHGAP17,
ARHGAP18, ARHGAP35, ARHGEF17, ARIH2OS, ARL2, ARL2-SNX15, ARL4C, ARL4D, ARL6IP5, ARL8A, ARPC1A, ARPP21, ARRB2, ARRDC4, ARTN, ASAH1, ASAP3, ASCC3, ASMT, ASMTL-AS1, ASPA, ASPN, ASPRV1, ATN1, ATOSA,
ATP11C, ATP5F1B, ATP5F1E, ATP5MF, ATP5MF-PTCD1, ATP5MG, ATP5MGL, ATP5MK, ATP5PF, ATP5PO, ATP6V0E1, ATP6V1A, ATP6V1B1, ATP9B, B3GALT2, B4GALT2, B4GALT5, BACC1, BAD, BANF1, BBC3, BBS4, BBS7, BCAN, BCCIP,
BCL2L13, BCL3, BCLAF3, BCORL1, BDP1, BEND7, BHLHE40, BICDL3P, BIRC2, BIVM-ERCC5, BMP2K, BMPER, BNC1, BOLA1, BPI, BPNT2, BRAP, BSDC1, BTD, BUD31, C10orf71, C12orf57, C15orf62, C18orf32, C19orf47,
C1QA, C1QTNF3, C20orf141, C20orf204, C21orf91, C22orf23, C22orf31, C22orf39, C2CD4A, C2CD4D, C2orf68, C2orf69, C4orf33, C4orf51, C5orf22, C5orf34, C8orf33, C8orf82, C9, CAB39, CADM2, CAGE1, CALHM5, CAMK2D, CAMKV,
CAPN10, CAPNS1, CAPZA3, CASC2, CASP10, CAVIN2, CBFB, CBR1, CBX8, CC2D2A, CC2D2B, CCAR2, CCDC138, CCDC17, CCDC183, CCDC196, CCDC54, CCDC70, CCDC85B, CCDC86, CCDC89, CCIN, CCN5, CCNH, CCNT1,
CCPG1, CCR5, CCT8, CD109, CD14, CD180, CD300A, CD36, CD83, CDC14A, CDC27, CDC37, CDC50CP, CDC5L, CDK14, CDK16, CDK4, CDK5RAP1, CDKN2B, CECR2, CEMIP, CENPK, CENPN, CENPS, CENPS-CORT,
CENPT, CENPW, CEP112, CEP164, CEP19, CEP250, CEP350, CEP57L1, CEP83, CERT1, CETN3, CFAP300, CFAP418, CFAP45, CFAP73, CFD, CFDP1, CFLAR-AS1, CHAC2, CHAF1B, CHCHD1, CHD1, CHD1L, CHI3L1, CHRM4,
CHRM5, CHRNA9, CHRNB1, CHRNB2, CHST14, CHST4, CIC, CIDECP1, CILP, CIMIP2B, CIRBP, CIRBP-AS1, CIROZ, CKAP2, CLCF1, CLDN11, CLDN15, CLDN2, CLK2, CLP1, CLPX, CLRN1, CLRN1-AS1, CLRN3, CLYBL,
CMKLR2, CMTR2, CNGA3, CNOT1, CNOT10, CNOT4, CNOT7, CNOT9, CNPY3, CNPY4, CNTF, COL19A1, COL5A2, COL5A3, COL6A1, COMMD7, COPG1, COPRS, COPS2, COQ2, COQ4, COQ8B, COX19, COX6A1, COX7B,
CPA4, CPED1, CPLANE1, CPSF2, CPSF7, CPT1B, CRACR2A, CRAT, CREBZF, CRIP2, CRISPLD2, CRNDE, CRYBA4, CSAD, CSRNP3, CSTF2, CTCF, CTDSPL2, CTIF, CTNNAL1, CTSK, CTSL, CTU2, CUL4A, CUL7,
CXCR6, CYB561D2, CYB5D1, CYBC1, CYP27B1, CYYR1, DAB2IP, DANCR, DBP, DCAF1, DCAF16, DCLRE1B, DCLRE1C, DDI2, DDIAS, DDN, DDO, DDX18, DDX19A, DDX28, DDX49, DDX54, DEDD, DEGS2, DEPDC1,
DEPDC7, DESI1, DGCR11, DGCR5, DHCR7, DHH, DHRS11, DHRS13, DHRS7C, DHX29, DHX32, DIABLO, DIAPH1, DIMT1, DKFZP586I1420, DLD, DLEU1, DLG2, DLGAP1-AS1, DMD, DMRTA1, DMTF1, DMXL1, DNAAF1, DNAJB14,
DNAJC18, DNAJC2, DNAJC22, DND1, DNM3, DNM3OS, DNMBP-AS1, DONSON, DOP1B, DORIP1, DPF1, DPF3, DPH1, DPM3, DPY19L4, DPYD, DRD3, DROSHA, DSCR9, DSEL, DTL, DUSP14, DUSP28, DYNLT1, DYNLT4,
E2F4, EARS2, EBP, ECI1, ECPAS, EDC4, EDEM3, EFCAB12, EFNA3, EHBP1, EHBP1L1, EHD1, EID1, EID2, EIF1AD, EIF1AY, EIF2B4, EIF2S1, EIF3K, EIF4A1, EIF4E2, EIF4EBP3, ELAPOR1, ELAVL2, ELAVL4,
ELF1, ELMOD3, ELOC, ELOF1, ELP3, EMC2, EMC3, EMC4, EMP1, ENDOU, ENPEP, ENPP1, ENTPD4, ENY2, EPYC, ERC2-IT1, ERCC4, ERLIN1, ERO1A, ERP29, ERVFRD-1, ESF1, ESM1, ESR1, ESYT1,
EVA1A, EVL, EXOSC6, EYA3, EZR, FAM131A, FAM186B, FAM194C, FAM216A, FAM76B, FAM81A, FANCM, FAS, FAS-AS1, FAT4, FAXDC2, FBXL19, FBXO22-AS1, FBXO27, FBXO38, FBXO46, FBXW7, FBXW8, FCRLA, FCRLB,
FCSK, FGD6, FGFBP2, FGFR1OP2, FHL2, FHL5, FILIP1, FIZ1, FJX1, FLAD1, FLJ32224, FLJ42351, FLJ42393, FLJ45983, FLNB, FLVCR2, FMC1, FMR1, FMR1-AS1, FNTA, FOXM1, FOXS1, FRMD4A, FRY, FSCN1,
FSD2, FSHR, FTSJ3, FUT2BP, FUT8, FYRD1, FZD7, G2E3, GABPB1-IT1, GABRA1, GABRR1, GADL1, GAL3ST1, GALK2, GALNT1, GALNT15, GALNT17, GALR3, GALT, GANAB, GAPVD1, GAREM1, GATA3, GBA1LP, GBP2,
GBP6, GCNA, GDA, GEN1, GGACT, GGN, GGT1, GIMAP7, GJA9, GJA9-MYCBP, GJD4, GLI4, GLIS3, GLRX, GLS2, GLT8D2, GMFB, GNAI1, GNAI2, GNAT2, GNE, GNG5, GNL2, GNPNAT1, GOLM1,
GOLM2, GOPC, GP1BB, GPD2, GPN3, GPR108, GPR137, GPR151, GPR18, GPR21, GPR22, GPR75, GPR75-ASB3, GPR85, GPX2, GRAMD1B, GRAP2, GRIN2B, GSK3A, GSTA4, GTF2A1, GTF2F2, GUCY2F, GYG2P1, GYS1,
H2AC11, H2AC14, H2AC21, H2AC4, H2AC8, H2AX, H2BC10, H2BC11, H2BC14, H2BC20P, H2BC5, H2BC6, H2BC8, H3C3, H3C6, H4C3, H4C8, HACL1, HBG2, HECTD3, HELLS, HES1, HEXA, HEXA-AS1, HIGD2A,
HIGD2B, HINFP, HINT2, HIVEP3, HK3, HKDC1, HLX, HMCES, HMGA1P7, HMGB1, HMGN4, HMGXB3, HNRNPA1L2, HOMER3, HOXC8, HPD, HRCT1, HRH1, HSD17B1, HSD17B11, HSDL1, HSDL2, HSPA6, HSPB3, HSPB8,
HSPBAP1, HSPH1, HTR1D, HTR3A, HUS1, HYKK, ICE2, IDH3B, IER3, IER5L, IFI16, IFI27L2, IFI6, IFIT1, IFIT2, IFIT3, IGF1, IGFBPL1, IGSF23, IGSF6, IL10RB, IL11RA, IL13RA2, IL1R1, IL20RA,
IL21R, ILF2, IMP4, INE1, ING1, ING3, INHBA, INTS13, INTS7, INTS8, IP6K1, IPO11, IQCK, IQCN, IRF5, ISCA1, ISCA2, ISG20, ISG20L2, ISY1, ISY1-RAB43, ITGB2, ITGB3, ITGBL1, ITIH4,
ITM2B, ITPKC, JMJD1C, JPT1, KALRN, KANSL2, KAT8, KBTBD3, KCNH4, KCNJ13, KCNJ18, KCNK1, KCNK4, KDM5A, KIAA0408, KIAA0825, KIF21A, KIF23, KIFAP3, KLF5, KLF9, KLHL23, KLHL26, KNL1, KRABD2,
KRT10, KRT5, KRTAP20-1, KRTAP27-1, KRTAP4-12, L3HYPDH, L3MBTL2, LACTB2, LAMTOR1, LAMTOR3, LAP3, LAPTM5, LARP7, LAS1L, LCAT, LCE3A, LCNL1, LDLRAD3, LEAP2, LEFTY1, LGALS1, LGALS8-AS1, LGALSL, LIMA1, LIMK2,
LINC-PINT, LINC00102, LINC00111, LINC00114, LINC00163, LINC00474, LINC00596, LINC00685, LINC00852, LINC01011, LINC02817, LINC03033, LINC03042, LIPJ, LIX1L, LMNA, LNP1, LOC100009676, LOC100128071, LOC100128126, LOC100128288, LOC100129148, LOC100129387, LOC100129480, LOC100129858,
LOC100130581, LOC100130880, LOC100131193, LOC100131434, LOC100132891, LOC100132987, LOC100133123, LOC100188947, LOC100189589, LOC100270746, LOC100270804, LOC100271702, LOC100271832, LOC100287559, LOC100288432, LOC100293516, LOC100302401, LOC100302640, LOC100306975, LOC100335030, LOC100379224, LOC100505474, LOC100505648, LOC100505782, LOC100506025,
LOC100506083, LOC100506178, LOC100506207, LOC100506314, LOC100506321, LOC100506540, LOC100506548, LOC100506599, LOC100506649, LOC100506801, LOC100506895, LOC100507156, LOC100507299, LOC100507300, LOC100507341, LOC100507462, LOC100507605, LOC100616530, LOC100652770, LOC144486, LOC145474, LOC145820, LOC150935, LOC153910, LOC155060,
LOC157273, LOC200261, LOC201651, LOC221442, LOC283033, LOC284576, LOC284578, LOC284801, LOC285205, LOC285326, LOC285456, LOC285540, LOC286442, LOC339298, LOC339788, LOC339894, LOC339926, LOC340037, LOC344595, LOC344967, LOC386758, LOC389332, LOC400891, LOC401109, LOC401463,
LOC401980, LOC440028, LOC641367, LOC643770, LOC644656, LOC644714, LOC644961, LOC646214, LOC646471, LOC646862, LOC647323, LOC653513, LOC653653, LOC727915, LOC728730, LOC728752, LOC728819, LOC729609, LOC729950, LOC84989, LOC93432, LPCAT3, LRFN3, LRG1, LRP5L,
LRP6, LRPAP1, LRPPRC, LRRC17, LRRC2, LRRC32, LRRC8D, LRRIQ1, LRRN4CL, LTB4R, LTK, LURAP1L, LY96, LYAR, LYN, LYNX1, LYPD5, LYRM9, LYSET, LYVE1, LYZL4, LZTS3, MAGED2, MAML1, MAML3,
MAN2A2, MAP2K5, MAP6D1, MAPK8IP1, MARCHF4, MARF1, MAS1, MAT2B, MB, MBL1P, MBNL1-AS1, MBNL2, MBOAT4, MBTD1, MC1R, MCC, MCF2L, MCF2L-AS1, MCM3AP, MCM8, MCM9, MCTS2, MED1, MED23, MED28,
MED4, MEOX1, MEPCE, METTL18, METTL21C, METTL25B, METTL26, MFAP2, MFF, MFN1, MFN2, MGAT5, MGC16703, MGP, MGST3, MICALL1, MIDEAS, MIEN1, MIF-AS1, MIMS2, MINDY1, MINDY2, MINPP1, MIR106B, MIR1181,
MIR1197, MIR1205, MIR1225, MIR1229, MIR1243, MIR1249, MIR1252, MIR1264, MIR1278, MIR1279, MIR128-1, MIR1282, MIR1286, MIR1287, MIR1288, MIR1304, MIR1307, MIR130A, MIR1322, MIR133A1, MIR134, MIR148B, MIR1537, MIR1539, MIR155,
MIR17, MIR181A2HG, MIR185, MIR18A, MIR1915HG, MIR196A2, MIR197, MIR199A2, MIR19A, MIR19B1, MIR20A, MIR221, MIR2276, MIR23A, MIR23AHG, MIR24-2, MIR25, MIR26A1, MIR27A, MIR298, MIR29B2, MIR29C, MIR301A, MIR3064, MIR30C1,
MIR30C2, MIR30E, MIR3126, MIR3136, MIR3140, MIR3146, MIR3155A, MIR3155B, MIR3158-1, MIR3158-2, MIR3160-1, MIR3160-2, MIR3165, MIR3173, MIR3177, MIR3182, MIR3192, MIR3193, MIR3198-1, MIR3202-1, MIR3202-2, MIR323A, MIR324, MIR326, MIR335,
MIR340, MIR345, MIR3605, MIR362, MIR3649, MIR3654, MIR365A, MIR3676, MIR3677, MIR3684, MIR3688-2, MIR3692, MIR380, MIR3914-1, MIR3914-2, MIR3926-1, MIR3926-2, MIR3978, MIR409, MIR424, MIR4257, MIR4263, MIR4268, MIR4270, MIR4276,
MIR4284, MIR4290, MIR4292, MIR4307, MIR4312, MIR4325, MIR4426, MIR4434, MIR4437, MIR4440, MIR4451, MIR4457, MIR4460, MIR4474, MIR4479, MIR450A1, MIR450A2, MIR450B, MIR454, MIR4638, MIR4642, MIR4644, MIR4646, MIR4648, MIR4653,
MIR4654, MIR4657, MIR4658, MIR4667, MIR4678, MIR4680, MIR4687, MIR4698, MIR4731, MIR4743, MIR4745, MIR4746, MIR4749, MIR4757, MIR4761, MIR4766, MIR4774, MIR4780, MIR4791, MIR4797, MIR4798, MIR4799, MIR485, MIR500A, MIR500B,
MIR501, MIR502, MIR503, MIR503HG, MIR504, MIR5047, MIR505, MIR541, MIR542, MIR548AC, MIR548AD, MIR548J, MIR548K, MIR555, MIR558, MIR567, MIR589, MIR591, MIR600HG, MIR609, MIR614, MIR615, MIR620, MIR643, MIR644A,
MIR648, MIR660, MIR661, MIR663A, MIR663B, MIR668, MIR670, MIR7-3HG, MIR744, MIR758, MIR891B, MIR92A1, MIR93, MIR940, MIR99A, MIRLET7A1, MIRLET7C, MIRLET7F1, MITF, MIX23, MLLT10P1, MMAA, MOAP1, MOB4, MON1B,
MORF4L1, MPDZ, MPHOSPH8, MPP4, MPST, MRC2, MROH8, MRPL36, MRPL46, MRPL50, MRPL51, MRPS11, MRPS15, MRPS22, MSH3, MSH4, MSRB2, MSX2, MTCL1, MTMR1, MTNAP1, MTO1, MTREX, MTRF1L, MTRR,
MTVR2, MUSK, MUSTN1, MVP, MXD3, MYBPHL, MYC, MYCBP, MYH14, MYL11, MYL5, MYL6, MYO3B, MYO5C, MYOF, MYOM1, MYOZ2, MZF1, NAA10, NAA11, NAA38, NAB2, NAPB, NAV2-AS4, NAXE,
NBAS, NBPF15, NCAPD2, NCEH1, NCOA1, NCOA7, NCOR1, NDEL1, NDRG1, NDUFA12, NDUFAF5, NDUFB1, NDUFS7, NECAB1, NEDD1, NEIL3, NEK1, NEK7, NES, NFE2L3, NGRN, NHSL1, NIF3L1, NIPA2, NLGN3,
NLRP10, NMB, NME1, NME1-NME2, NME3, NMT1, NOA1, NOAZFP, NOC3L, NOCT, NOLC1, NOP16, NOP2, NOSIP, NPC2, NPEPL1, NPFF, NPHP1, NPLOC4, NPPA, NPRL2, NPTN, NRN1L, NT5C1A, NTMT2,
NUDCD1, NUDCD3, NUDT13, NUDT15, NUDT21, NUP133, NUP205, NUSAP1, NXNL2, NXT2, OCA2, ODAPH, OGFR, OIP5, OLFML3, OMG, OMP, OR2S2, OR52M1, OR5K4, OR6B3, OR6C70, OR8B3, OSGIN1, OSMR,
OSTF1, OTOR, OVCH1, OVGP1, P2RX6, P2RX7, P3H1, PA2G4, PABIR1, PABPC1L, PAICS, PAPOLA, PAQR3, PARN, PARP2, PARP6, PARP8, PAXBP1-AS1, PBOV1, PCDH1, PCDH12, PCDH9, PCDHA3, PCDHB10, PCDHB18P,
PCDHB9, PCDHGA10, PCDHGC4, PCDHGC5, PCID2, PCIF1, PCM1, PCNAP1, PCNX2, PCNX4, PCSK5, PDAP1, PDCD11, PDCD1LG2, PDIK1L, PDLIM3, PDZD9, PER3P1, PGF, PGM3, PHC1, PHF10, PHF12, PHF21A, PHF7,
PHLDA1, PHLPP2, PI4K2B, PIERCE2, PIGX, PIK3CG, PIM2, PIP4K2B, PIP5KL1, PITHD1, PIWIL4, PKHD1, PKIA, PKIG, PKM, PLA2G12B, PLA2G4B, PLB1, PLD3, PLEKHA1, PLEKHA8P1, PLEKHG4, PLK1, PLPP5, PML,
PNMA1, PNN, PNP, POC5, PODNL1, PODXL, POLD1, POLD4, POLG, POLG2, POLK, POLM, POLR2D, POLR2E, POLR2F, POLR2K, POLR3B, POLR3H, PPARD, PPAT, PPIG, PPIL3, PPP1R12C, PPP1R1A, PPP1R3C,
PPP1R3D, PPP2R5E, PPP4R3B, PPP6R2, PPT1, PPTC7, PPWD1, PRDM11, PRDX2, PRH1, PRH1-PRR4, PRICKLE2, PRIMPOL, PRKD1, PRKD3, PRMT2, PRPF3, PRPF38B, PRPF4, PRR12, PRR15, PRR34, PRR4, PRRG1, PRRG2,
PRUNE1, PSMA3, PSMC4, PSMD13, PSMD9, PTPA, PTPN13, PTPN22, PTX3, PXDNL, PYGO1, QPCT, QPCTL, RAB18, RAB2B, RAB31, RAB33B, RAB34, RAB5IF, RACGAP1P1, RAD18, RAD23A, RAD51, RAD51AP2, RAD54B,
RAD54L2, RAG2, RANGAP1, RAP1B, RAPGEF2, RASAL2, RASSF2, RBM25, RBM28, RBM47, RBMS2, RBSN, RC3H1, RC3H2, RCAN2, RCBTB1, RDH11, REEP4, RERG, RETSAT, RFC3, RFLNA, RFLNB, RFX3, RGL2,
RGR, RGS2, RHBDD1, RHNO1, RHOJ, RIOK1, RIOK2, RIPK2, RITA1, RNASE4, RNASE7, RNF103-CHMP3, RNF13, RNF138P1, RNF145, RNF168, RNF181, RNU11, RNU4ATAC, ROBO4, ROCK1P1, ROPN1L, RPAP3, RPF2, RPL17,
RPL17-C18orf32, RPL19, RPL21P44, RPL23A, RPL34, RPL35A, RPL37, RPLP0, RPPH1, RPS13, RPS14, RPS15AP10, RPS19, RPS26, RPS5, RPSA, RSL1D1, RTCA, RTL1, RTL8B, RUFY2, RUFY3, RUNX2, RUNX3, RUVBL2,
RWDD2A, RWDD4, S100A12, S100P, S100PBP, SAAL1, SACM1L, SAP18, SARAF, SCAF8, SCAMP2, SCAMP3, SCARA5, SCARNA1, SCARNA13, SCARNA15, SCARNA20, SCARNA21, SCARNA3, SCARNA4, SCARNA6, SCGB2B3P, SCLT1, SCYL2, SDCBP2,
SDE2, SDHA, SDHAF2, SEC24C, SEM1, SEMA3C, SEPSECS, SEPTIN1, SEPTIN14, SEPTIN2, SERINC2, SERPINA5, SERPINA9, SERPINB4, SERPINB9P1, SERPINE3, SESN1, SF3B3, SFT2D3, SGCD, SGF29, SGMS2, SGTA, SGTB, SH2D4A,
SH3D19, SHBG, SHC3, SHC4, SHISA2, SHISAL1, SHQ1, SIAH2, SIGLEC1, SIPA1, SIPA1L2, SIRT1, SIRT3, SIRT7, SIX5, SKINT1L, SKP1, SLA, SLA2, SLC13A3, SLC15A1, SLC16A4, SLC16A7, SLC18B1, SLC20A2,
SLC22A13, SLC25A12, SLC25A17, SLC25A45, SLC25A5-AS1, SLC27A4, SLC2A1, SLC2A12, SLC31A2, SLC35A4, SLC35B3, SLC35H1, SLC36A1, SLC37A3, SLC38A8, SLC43A3, SLC44A3, SLC4A2, SLC50A1, SLC51B, SLC67A1-AS, SLC6A13, SLEAR, SLF1, SLK,
SLMAP, SLN, SLTM, SMARCB1, SMARCD1, SMC5, SMC6, SMCR8, SMIM10, SMIM5, SMYD1, SNORA11, SNORA13, SNORA14A, SNORA16A, SNORA16B, SNORA17B, SNORA18, SNORA20, SNORA22, SNORA30, SNORA36A, SNORA37, SNORA38, SNORA3A,
SNORA3B, SNORA4, SNORA44, SNORA47, SNORA50C, SNORA51, SNORA52, SNORA53, SNORA56, SNORA5B, SNORA6, SNORA61, SNORA62, SNORA63, SNORA64, SNORA70, SNORA70E, SNORA74A, SNORA74B, SNORA78, SNORA7B, SNORD10, SNORD11, SNORD110, SNORD111,
SNORD111B, SNORD113-5, SNORD113-7, SNORD115-45, SNORD116-11, SNORD116-14, SNORD116-18, SNORD116-7, SNORD117, SNORD119, SNORD127, SNORD138, SNORD15B, SNORD16, SNORD18A, SNORD18C, SNORD19, SNORD1A, SNORD1B, SNORD21, SNORD22, SNORD26, SNORD27, SNORD28, SNORD29,
SNORD30, SNORD31, SNORD32A, SNORD36A, SNORD36C, SNORD38A, SNORD38B, SNORD42A, SNORD42B, SNORD44, SNORD47, SNORD4A, SNORD4B, SNORD53, SNORD54, SNORD58A, SNORD58B, SNORD58C, SNORD59A, SNORD59B, SNORD60, SNORD61, SNORD66, SNORD71, SNORD72,
SNORD78, SNORD79, SNORD80, SNORD82, SNORD83B, SNORD87, SNORD91A, SNORD91B, SNORD94, SNORD97, SNORD98, SNTB2, SNX15, SNX16, SNX17, SNX2, SNX32, SNX4, SOD3, SORBS2, SOX4, SPART, SPATA13, SPATA18, SPATA25,
SPATA31H1, SPCS3, SPEF1, SPHAR, SPMIP2, SPP2, SPPL2A, SPRR2D, SPRY1, SPTLC3, SPTSSA, SQLE, SRP54, SRRM5, SRRT, SSH1, SSR3, ST20-AS1, ST20-MTHFS, STAC3, STARD10, STARD8, STIL, STIM2, STING1,
STOML2, STPG2, STX12, STXBP3, STYXL2, SUCO, SULF1, SUMF2, SUMO1P3, SUPT5H, SVEP1, SYNJ1, TAC4, TAF12, TAF13, TAF6, TAF7L, TAFA2, TARS3, TAS2R20, TAS2R4, TAS2R40, TBC1D17, TBC1D20, TBK1,
TBX19, TC2N, TCIM, TDRD7, TECPR2, TEF, TENT4B, TET1, TEX11, TFAM, TFF3, TGDS, TGFB1, TGFB2, TGM3, TGS1, THAP3, THG1L, TIA1, TIGAR, TIGD1, TIGD3, TLL2, TLR3, TLR6,
TM4SF4, TM7SF3, TMEM100, TMEM106B, TMEM116, TMEM120B, TMEM123, TMEM140, TMEM141, TMEM144, TMEM183A, TMEM183BP, TMEM187, TMEM223, TMEM230, TMEM244, TMEM255A, TMEM38B, TMEM68, TMEM70, TMEM95, TMLHE, TMOD4, TMSB15B, TMSB4X,
TMT1B, TNC, TNFAIP2, TNFAIP8, TNFRSF19, TNFSF4, TNK2, TNNC1, TNS1, TOMM70, TOP3A, TOR2A, TOX4, TP53BP1, TP53I13, TPI1, TRAF7, TRAFD1, TRAK1, TRAPPC11, TRAPPC3, TRAPPC6B, TREM1, TRIM33, TRIM62,
TRIM68, TRMT11, TRMT6, TRPM4, TRPV1, TRUB2, TSACC, TSEN15, TSPAN12, TSPAN19, TSPYL3, TSSK3, TTC17, TTC8, TTC9C, TUBA1B, TUBB3, TUBB6, TULP4, TUSC1, TUT1, TWF1, TWF2, TXLNB, TXLNGY,
TXNL4B, TYRO3, TYSND1, UBA6, UBA6-DT, UBAP1, UBAP2, UBE2Q1, UBE2Q2, UBE2QL1, UBE2V1, UBFD1, UBXN1, UBXN2A, UBXN7, UCHL3, UCN, UGT2B7, UMODL1-AS1, UNC13B, UNC80, UPF3A, UQCC5, UQCR11, UQCRH,
UQCRQ, UROD, UROS, USO1, USP11, USP18, USP19, USP21, USP49, USP50, USP9Y, UTP11, UTP18, UTP6, UTRN, VCPKMT, VCX, VEGFD, VEPH1, VGF, VIPAS39, VMA21, VMA22, VN1R1, VPS13B,
VPS37A, VPS4B, VPS72, VTA1, VTI1B, VTN, VTRNA1-1, WARS2, WDR25, WDR55, WDR5B, WDR7, WDR74, WDR91, WDR97, WHAMM, WLS, WNT1, WRAP53, XG, XGY2, XPNPEP2, XRCC6, YAE1, YEATS2,
ZAN, ZBTB18, ZBTB2, ZBTB32, ZBTB46, ZBTB6, ZC2HC1A, ZC2HC1B, ZC3H10, ZC3H13, ZC3H4, ZC3H8, ZCCHC17, ZCCHC3, ZCCHC4, ZCCHC8, ZCWPW1, ZDHHC20, ZFAND2B, ZFAT-AS1, ZFP36, ZFP69B, ZGRF1, ZHX3, ZNF10,
ZNF12, ZNF121, ZNF138, ZNF160, ZNF195, ZNF20, ZNF205, ZNF215, ZNF223, ZNF225, ZNF236, ZNF263, ZNF280C, ZNF300P1, ZNF319, ZNF366, ZNF37A, ZNF382, ZNF397, ZNF415, ZNF436, ZNF436-AS1, ZNF440, ZNF48, ZNF526,
ZNF529, ZNF542P, ZNF551, ZNF564, ZNF566, ZNF571, ZNF587, ZNF595, ZNF639, ZNF691, ZNF718, ZNF740, ZNF75D, ZNF778, ZNF782, ZNF784, ZNF79, ZNF804A, ZNF844, ZNF876P, ZNF93, ZP3, ZRSR2, ZSCAN29, ZYG11B

Gene list: H4K20me1 myotube hg19
